holoprosencephaly 11
Homo sapiens, Alliance of Genome Resources disease annotations

A holoprosencephaly that has material basis in heterozygous mutation in the CDON gene on chromosome 11q24.

Identifier: DOID:0110877
Synonyms: CDON-RELATED CONDITION; HPE11
Parent terms: is a autosomal dominant disease; is a holoprosencephaly
Evidence codes: IAGP association of genotype and phenotype; IEA electronic annotation

Associated genes (1):
- CDON (cell adhesion associated, oncogene regulated): implicated, IAGP | implicated via orthology, IEA based on Cdon (Mmu)
